Disease: Schistosomiasis
Species: Homo sapiens
Database: DisGeNET, all sources
UMLS: C0036323
Class: Disease or Syndrome

Score 0.3 or more (3):
PRDX1, TIMP3, RASSF1

Score 0.1 to 0.3 (1):
IL10

Score below 0.1, mostly text-mined (148):
TP53 IL13 IFNG IL4R CDKN2A IL4 TNF IGHG3 IL21 ABO CXCR5 CD28 CDKN2B CTLA4 CTSB FCER2 FCN2 GAPDH GSTM1 IGHE IL9 MBL2 NOS2 THBS2 TNFRSF18
MRPL28 SUB1 NXT1 ICOS IL22 FUZ IL33 SFXN1 NLRP3 H3P9 H3P10 NAT2 ACHE APOE ARG1 SERPINC1 BCL2 BCR C2 CA1 CD86 CD38 ENTPD1 CD44 CD63
CDK2 CETP CCR5 COX8A CTSD DHODH DYNC1H1 EGFR ERBB2 F3 F8 GOT2 GSTM2 HLA-A HLA-DPA1 HLA-DQB1 HLA-DRB1 HMGB1 HSPA4 HSPD1 IFNA1 IFNA13 IL5 IL7 IL17A
ITGA2B ITGB2 LEP LGALS3 LSAMP SMAD7 MEFV MMP2 MMP9 NDUFB2 SERPINE1 PC PCNA PDCD1 PDE4A POLA1 PLAU PLG POMC PPIA RAD23B RARA RP22 RRBP1 CCL7
CCL24 SOD1 SPARC SPP1 SST ST2 STAT3 STAT6 TACR1 THRB TNFRSF1A TXN VEGFA MTA1 STOML1 DLGAP5 LILRB2 TXNIP RAB40B PDCD10 DCTN3 CHP1 PHB2 NBEAL2 LAMP3
HPGDS MBL3P HSPA14 SUCO SELENOT BATF3 HDAC8 FBRS COLEC11 SYTL1 TXNRD3 SLCO6A1 IL23R STH IL4I1 LYPD5 KDM5DP1 GSTK1 MIR150 MIR223 MIR454 MICA LINC02605
